Structure: parasegment 2
Species: Drosophila melanogaster
Database: Alliance of Genome Resources curated wild-type expression
Description: Embryonic metameric unit comprising the posterior compartment of the maxillary segment and the anterior compartment of the labial segment.
Identifier: FBbt:00000140
Parent terms: is a parasegment

Genes expressed here (9):
- mod (modulo): (embryonic stage 11, RNA in situ) PMID:12834864; (embryonic stage 10, RNA in situ) PMID:12834864
- dpp (decapentaplegic): (embryonic stage 13, immunohistochemistry) PMID:1983113
- en (engrailed): (embryonic stage 7, immunohistochemistry) PMID:1976085
- exd (extradenticle): (embryonic stage 10, immunohistochemistry) PMID:10398683
- Ubx (Ultrabithorax): (embryonic stage 13, in situ reporter) PMID:1680676; (embryonic stage 11, in situ reporter) PMID:7600996; 10 more
- Scr (Sex combs reduced): (embryonic stage 10, immunohistochemistry) PMID:10398683; (embryonic stage 8, protein expression) PMID:7909514; 5 more
- fkh (fork head): (embryonic stage 10, in situ reporter) PMID:10398683; (embryonic stage 11, in situ reporter) PMID:11518505
- ftz (fushi tarazu): (embryonic stage 8, RNA in situ) PMID:2276626; (embryonic stage 10, immunohistochemistry) PMID:2276626; 39 more
- eve (even skipped): (embryonic stage 11, immunohistochemistry) PMID:8575330; (embryonic stage 10, immunohistochemistry) PMID:8575330
